Organism: Homo sapiens
Source: Harmonizome dataset COMPARTMENTS Text-mining Protein Localization Evidence Scores
Set type: cellular component
Association: protein-cellular component associations from automated text-mining of biomedical literature
Measurement: association by text-mining

Genes (77):
NUMA1, TNKS, CNOT12, CETN2, CNTLN, ASPM, NEK2, HAUS8, DCTN1, CDK5RAP2, KATNB1, CEP250, DNAAF1, CNN2, CKAP5, CETN1, FIGN, HAUS6, FBXO5, PLK1, NUAK1, KPTN, WDR62, KATNA1, PAFAH1B1,
CDK1, KIF11, NINL, CCP110, TACC1, CEP57, TNKS2, BRAP, PPP1R7, NDE1, NEK6, STIL, PLK4, KIF15, NPHP1, TUBA1A, SENP1, STK11, RAB6A, NUDC, TERF1, LNPEP, VDAC3, STX8, MYH10,
CNN1, CAMKK2, BARD1, NDEL1, MYO10, FGFR1, TACC3, KIF4A, UMOD, RANGAP1, CDC27, TPX2, KIF3A, PLK2, RAE1, SPAST, AURKA, KDELR1, EEF1D, FOLH1, RANBP2, DCTN2, CDC14A, PCNT, CAPN2,
DNAH12, DNAH14

Set: mitotic spindle pole
Either of the ends of a mitotic spindle, a spindle that forms as part of mitosis, where spindle microtubules are organized; usually contains a microtubule organizing center and accessory molecules, spindle microtubules and astral microtubules. (Gene Ontology, GO_0097431)
